Organism: Homo sapiens
Source: Rat Genome Database disease ontology annotations
Evidence codes: IAGP association of genotype and phenotype

Genes annotated directly (1):
- FZD6 (frizzled class receptor 6): IAGP from ClinVar PMID:25741868

Disease: Tooth Avulsion
Partial or complete displacement of a tooth from its alveolar support. It is commonly the result of trauma. (From Boucher's Clinical Dental Terminology, 4th ed, p312)
Identifier: DOID:9008586
Synonyms: Avulsed Tooth; Tooth Avulsions; Tooth Dislocation; Tooth Dislocations; Tooth Luxation; Tooth Luxations
Parent terms: is a Tooth Injuries
